# proton-transporting V-type ATPase, V0 domain

Organism: Bos taurus
Source: Gene Ontology annotations
Aspect: cellular component
Evidence codes: IEA electronic annotation

A protein complex that forms part of a proton-transporting V-type ATPase and mediates proton transport across a membrane. The V0 complex consists of at least four different subunits (a,c,d and e); six or more c subunits form a proton-binding rotor ring.

Genes annotated directly: part of, IEA (11):
ATP6V0C, ATP6V0A4, ATP6V0E1, ATP6V0A1, ATP6V0B, ATP6V0A2, TCIRG1, ATP6V0E2, LOC101905465, ATP6V0D2, ATP6V0D1

Further genes annotated to more specific terms (2):
ATP6AP2, RNASEK

Identifier: GO:0033179
Parent terms: is a proton-transporting two-sector ATPase complex, proton-transporting domain; part of proton-transporting V-type ATPase complex
Child terms with annotated genes: vacuolar proton-transporting V-type ATPase, V0 domain (12)
